Organism: Homo sapiens
Source: Probes & Drugs

Targets (6):
- ALDH1A1 (aldehyde dehydrogenase 1 family member A1): biochemical pActivity 4.4
- GAA (alpha glucosidase): biochemical pActivity 5.9
- HPGD (15-hydroxyprostaglandin dehydrogenase): biochemical pActivity 4.45
- HSD17B10 (hydroxysteroid 17-beta dehydrogenase 10): biochemical pActivity 4.9
- HTT (huntingtin): biochemical pActivity 5.05
- IMPA1 (inositol monophosphatase 1): biochemical pActivity 8.0

Compound: PD227712
